Zbtb7a
Mus musculus, miEAA, NPInter mature

microRNAs (27):
mmu-miR-106b-3p mmu-miR-20a-3p mmu-miR-148b-3p mmu-miR-142a-3p mmu-miR-124-3p mmu-miR-467a-3p mmu-miR-1a-3p mmu-miR-1892 mmu-miR-344e-3p mmu-miR-148a-3p mmu-miR-344d-3p mmu-miR-20b-3p mmu-miR-491-5p mmu-miR-106a-5p mmu-miR-6382 mmu-miR-340-3p mmu-miR-6349 mmu-miR-532-3p mmu-miR-410-3p mmu-miR-17-3p mmu-miR-6240 mmu-miR-6383 mmu-miR-290a-3p mmu-miR-292a-3p mmu-miR-206-3p
mmu-miR-93-3p mmu-miR-152-3p
